Relations of Homo sapiens KRT5 in curated interaction databases, through Pathway Commons

KRT5 interacts with AAR2 (BioGRID) [PMID 28515276]; ACE2 (BioGRID) [PMID 36057605]; ADGRG2 (HPRD) [PMID 15174051]; ADRA1B (HPRD) [PMID 15174051]; ADRB2 (BioGRID) [PMID 23798571]; AGA (HPRD) [PMID 15174051]; AHSG (HPRD) [PMID 15174051]; ALB (IntAct/BioGRID/HPRD) [PMID 15174051]; ALOX12 (BIND/IntAct/BioGRID/HPRD) [PMID 10727209]; ALOX12B (HPRD) [PMID 10727209]; AMPD3 (HPRD) [PMID 15174051]; AP1M1 (HPRD) [PMID 15174051]; AP2M1 (BioGRID) [PMID 19380743]; AP4E1 (HPRD) [PMID 15174051]; APC (IntAct/BioGRID) [PMID 20936779]; APOA1 (HPRD) [PMID 15174051]; APOA2 (HPRD) [PMID 15174051]; APOA4 (HPRD) [PMID 15174051]; APOC1 (HPRD) [PMID 15174051]; APOC2 (HPRD) [PMID 15174051]; APOC3 (HPRD) [PMID 15174051]; APOE (HPRD) [PMID 15174051]; ARAF (BioGRID) [PMID 29777862]; ARF5 (BioGRID) [PMID 35844135]; ARHGAP24 (BioGRID) [PMID 36168627].
KRT5 interacts with ATM (HPRD) [PMID 15174051]; BAP1 (BioGRID) [PMID 35446349]; BBC3 (HPRD) [PMID 15174051]; BTF3 (BioGRID) [PMID 33644029]; BTK (IntAct/BioGRID) [PMID 21080425]; CABLES1 (HPRD) [PMID 15174051]; CAMTA1 (HPRD) [PMID 15174051]; CAND1 (IntAct/BioGRID) [PMID 21145461]; CBL (BioGRID) [PMID 19380743]; CCDC8 (BioGRID) [PMID 24711643]; CDC45 (HPRD) [PMID 15174051]; CDCP1 (HPRD) [PMID 15174051]; CEP44 (HPRD) [PMID 15174051]; CFB (HPRD) [PMID 15174051]; CFD (HPRD) [PMID 15174051]; CFH (HPRD) [PMID 15174051]; CFTR (IntAct) [PMID 36012204]; CHD3 (BioGRID) [PMID 28977666]; CHD4 (BioGRID) [PMID 28977666]; CHKB (HPRD) [PMID 15174051]; CLCA2 (HPRD) [PMID 15174051]; CNOT1 (HPRD) [PMID 15174051]; COPS5 (IntAct/BioGRID) [PMID 21145461]; COPS6 (IntAct/BioGRID) [PMID 21145461]; CRB1 (HPRD) [PMID 15174051].
KRT5 interacts with CRK (BioGRID) [PMID 19380743]; CROT (HPRD) [PMID 15174051]; CST3 (HPRD) [PMID 15174051]; CTSL (HPRD) [PMID 15174051]; CUL1 (IntAct/BioGRID) [PMID 21145461]; CUL2 (IntAct/BioGRID) [PMID 21145461]; CUL3 (IntAct/BioGRID) [PMID 21145461]; CUL4B (IntAct/BioGRID) [PMID 21145461]; CUL5 (IntAct/BioGRID) [PMID 21145461]; CUL7 (BioGRID) [PMID 24711643]; CYLD (BioGRID) [PMID 27591049]; DCAF6 (BioGRID) [PMID 36688959]; DCD (HPRD) [PMID 15174051]; DCPS (BioGRID) [PMID 29478914]; DCUN1D1 (IntAct/BioGRID) [PMID 21145461]; DDX24 (BioGRID) [PMID 35864588]; DDX39B (BioGRID) [PMID 32989256]; DDX3X (BioGRID) [PMID 34445801]; DERL1 (HPRD) [PMID 15174051]; DGKG (HPRD) [PMID 15174051]; DICER1 (HPRD) [PMID 15174051]; DMD (HPRD) [PMID 15174051]; DSP (DIP/HPRD) [PMID 7525601]; EFTUD2 (BioGRID) [PMID 28515276]; EGFR (IntAct/BioGRID) [PMID 15657067, 28065597].
KRT5 interacts with EIF4A3 (BioGRID) [PMID 23084401]; EPS15 (BioGRID) [PMID 19380743]; EVPL (HPRD) [PMID 8999895]; EZH2 (BioGRID) [PMID 36517590]; F2 (HPRD) [PMID 15174051]; F7 (HPRD) [PMID 15174051]; FAF1 (BioGRID) [PMID 28443643]; FASTKD3 (BioGRID) [PMID 32877691]; FBP1 (BioGRID) [PMID 32041737]; FGA (HPRD) [PMID 15174051]; FGD5 (BioGRID) [PMID 33762435]; FHIP2A (IntAct) [PMID 34882091]; FN1 (IntAct/BioGRID/HPRD) [PMID 15174051, 19738201]; FZR1 (BioGRID) [PMID 33306668]; GABARAP (IntAct) [PMID 20562859]; GABARAPL1 (IntAct) [PMID 20562859]; GABARAPL2 (IntAct) [PMID 20562859]; GABBR1 (HPRD) [PMID 15174051]; GARIN5B (HPRD) [PMID 15174051]; GCN1 (HPRD) [PMID 15174051]; GFAP (HPRD) [PMID 15174051]; GJC2 (HPRD) [PMID 15174051]; GRAP2 (HPRD) [PMID 15174051]; GRB2 (BioGRID) [PMID 19380743]; GSN (HPRD) [PMID 15174051].
KRT5 interacts with HDAC2 (BioGRID) [PMID 30737378]; HDAC6 (BioGRID) [PMID 35676659]; HEXIM1 (BioGRID) [PMID 29845934]; HIF1AN (BioGRID) [PMID 31299612]; HNRNPA1 (BioGRID) [PMID 25324306]; HP (HPRD) [PMID 15174051]; HPX (HPRD) [PMID 15174051]; IGDCC4 (HPRD) [PMID 15174051]; IGHG1 (IntAct/HPRD) [PMID 15174051]; IGKC (HPRD) [PMID 15174051]; INCA1 (IntAct/BioGRID) [PMID 32296183]; INPPL1 (BioGRID) [PMID 19380743]; INSIG1 (BioGRID) [PMID 32322062]; INSIG2 (BioGRID) [PMID 32322062]; IQCB1 (BioGRID) [PMID 21565611]; ITGA2 (HPRD) [PMID 15174051]; ITGB5 (HPRD) [PMID 15174051]; ITIH1 (HPRD) [PMID 15174051]; JARID2 (HPRD) [PMID 15174051]; KCNMA1 (HPRD) [PMID 15174051]; KIFC3 (IntAct/BioGRID) [PMID 25416956, 32296183]; KLK3 (HPRD) [PMID 15174051]; KRT1 (BioGRID/HPRD) [PMID 11591653, 15174051, 26344197]; KRT10 (BioGRID/HPRD) [PMID 15174051, 26344197]; KRT13 (HPRD) [PMID 15174051].
KRT5 interacts with KRT14 (IntAct/DIP/BioGRID/HPRD) [PMID 8636216, 10852826, 15174051, 22705788, 22939629]; KRT15 (IntAct/BioGRID) [PMID 25416956, 32296183]; KRT16 (IntAct/BioGRID/HPRD) [PMID 15174051, 26344197, 32296183]; KRT17 (BioGRID) [PMID 29859926]; KRT18 (BioGRID/HPRD) [PMID 9786957]; KRT19 (IntAct/BioGRID) [PMID 32296183]; KRT2 (BioGRID) [PMID 26344197]; KRT24 (IntAct/BioGRID) [PMID 32296183]; KRT25 (IntAct/BioGRID) [PMID 32296183]; KRT27 (IntAct/BioGRID) [PMID 32296183]; KRT28 (IntAct/BioGRID) [PMID 32296183]; KRT3 (BioGRID) [PMID 22939629]; KRT31 (IntAct/BioGRID) [PMID 25416956, 32296183]; KRT35 (IntAct/BioGRID) [PMID 32296183]; KRT38 (IntAct/BioGRID) [PMID 25416956, 32296183]; KRT40 (IntAct/BioGRID) [PMID 25416956, 32296183]; KRT6A (HPRD) [PMID 15174051]; KRT6B (HPRD) [PMID 15174051]; KRT9 (HPRD) [PMID 15174051]; LARP7 (BioGRID) [PMID 26725010, 29845934]; LAT (HPRD) [PMID 15174051]; LATS1 (BioGRID) [PMID 35941108]; LDB3 (HPRD) [PMID 15174051]; LGR4 (BioGRID) [PMID 24639526]; LRRC31 (BioGRID) [PMID 33005030].
KRT5 interacts with LRRK2 (IntAct) [PMID 31046837]; MAGOH (BioGRID) [PMID 23084401]; MAP1LC3A (IntAct) [PMID 20562859]; MAP1LC3B (IntAct) [PMID 20562859]; MAPT (IntAct) [PMID 35063084]; MARCHF5 (BioGRID) [PMID 32877691]; MCM2 (BioGRID) [PMID 25963833]; MEPCE (BioGRID) [PMID 29845934]; METTL14 (IntAct/BioGRID) [PMID 29507755]; METTL3 (IntAct/BioGRID) [PMID 29507755]; MIA2 (HPRD) [PMID 15174051]; MTM1 (IntAct/BioGRID) [PMID 25659891, 27880917]; MYC (BioGRID) [PMID 35013218]; MYCN (BioGRID) [PMID 35013218]; MYL4 (HPRD) [PMID 15174051]; NCOA3 (HPRD) [PMID 15174051]; NDN (BioGRID) [PMID 32529326]; NEDD8 (IntAct/BioGRID) [PMID 21145461]; NIN (BioGRID) [PMID 28718761]; NLRC4 (HPRD) [PMID 15174051]; NMRAL1 (BioGRID) [PMID 31796584]; NPHS1 (HPRD) [PMID 15174051]; OBSL1 (BioGRID/HPRD) [PMID 15174051, 24711643, 31343991]; OCIAD1 (BioGRID) [PMID 32877691]; OR2T6 (HPRD) [PMID 15174051].
KRT5 interacts with OR3A2 (HPRD) [PMID 15174051]; OR8D2 (HPRD) [PMID 15174051]; PALB2 (HPRD) [PMID 15174051]; PCDH1 (HPRD) [PMID 15174051]; PCED1B (HPRD) [PMID 15174051]; PDE4B (HPRD) [PMID 15174051]; PDZRN4 (HPRD) [PMID 15174051]; PEG3 (HPRD) [PMID 15174051]; PF4V1 (HPRD) [PMID 15174051]; PHGDH (BioGRID) [PMID 36147463]; PIH1D1 (BioGRID) [PMID 28515276]; PIK3R2 (BioGRID) [PMID 19380743]; PKP1 (IntAct) [PMID 10852826]; PKP2 (IntAct/BioGRID/HPRD) [PMID 10852826]; PLA2G4F (HPRD) [PMID 15174051]; PLAG1 (HPRD) [PMID 15174051]; POU6F2 (HPRD) [PMID 15174051]; PPBP (HPRD) [PMID 15174051]; PPP2R2B (IntAct) [PMID 19156129]; PRG4 (HPRD) [PMID 15174051]; PRKN (BioGRID) [PMID 35256949]; PRPF8 (BioGRID) [PMID 28515276]; PRSS3 (HPRD) [PMID 15174051]; PTMA (BioGRID) [PMID 30719818]; QTRT2 (HPRD) [PMID 15174051].
KRT5 interacts with RANBP2 (HPRD) [PMID 15174051]; RANBP3 (HPRD) [PMID 15174051]; RBM45 (BioGRID) [PMID 26979993]; RC3H1 (BioGRID) [PMID 26170170]; RELA (BioGRID) [PMID 25331947]; RESF1 (HPRD) [PMID 15174051]; RIN3 (IntAct/BioGRID) [PMID 32552912]; RLF (HPRD) [PMID 15174051]; RND1 (BioGRID) [PMID 31871319]; RND3 (BioGRID) [PMID 31871319]; RNF208 (BioGRID) [PMID 31862882]; RNF31 (BioGRID) [PMID 27545878]; RNF8 (BioGRID) [PMID 35831895]; RPS6KB2 (BioGRID) [PMID 25324306]; RYR2 (HPRD) [PMID 15174051]; SACS (HPRD) [PMID 15174051]; SCAF1 (HPRD) [PMID 15174051]; SCN5A (HPRD) [PMID 15174051]; SEC61B (HPRD) [PMID 15174051]; SEMA6C (HPRD) [PMID 15174051]; SERPING1 (HPRD) [PMID 15174051]; SETX (HPRD) [PMID 15174051]; SGO2 (HPRD) [PMID 15174051]; SH3BP5 (HPRD) [PMID 15174051]; SHC1 (BioGRID) [PMID 19380743].
KRT5 interacts with SLA2 (HPRD) [PMID 15174051]; SLC1A5 (HPRD) [PMID 15174051]; SLC25A13 (HPRD) [PMID 15174051]; SLC9A8 (HPRD) [PMID 15174051]; SORBS3 (HPRD) [PMID 15174051]; SOX2 (BioGRID) [PMID 34732716]; SPAST (HPRD) [PMID 15174051]; SPATA31A7 (HPRD) [PMID 15174051]; ST13 (HPRD) [PMID 15174051]; SUMO2 (BioGRID) [PMID 20797634]; TCHP (BioGRID/HPRD) [PMID 15731013, 15731015]; THRAP3 (HPRD) [PMID 15174051]; TIAM1 (HPRD) [PMID 15174051]; TLN2 (HPRD) [PMID 15174051]; TMEM115 (HPRD) [PMID 15174051]; TNF (BioGRID) [PMID 27545878]; TNIP2 (BioGRID) [PMID 27609421]; TP63 (IntAct/BioGRID) [PMID 20085233]; TPT1 (IntAct) [PMID 27607350]; TRAF6 (BioGRID) [PMID 27507811]; TRAPPC11 (HPRD) [PMID 15174051]; TRIM29 (IntAct) [PMID 37671092]; TRIM31 (BioGRID) [PMID 34650049]; TRIM37 (BioGRID) [PMID 33194618]; TRIM58 (BioGRID) [PMID 34954155].
KRT5 interacts with TRIM67 (BioGRID) [PMID 36215168]; TSC22D1 (HPRD) [PMID 15174051]; TTN (HPRD) [PMID 15174051]; TTPAL (HPRD) [PMID 15174051]; TTR (HPRD) [PMID 15174051]; UBASH3B (BioGRID) [PMID 19380743]; UBC (IntAct) [PMID 22045334]; UBE2A (BioGRID) [PMID 28031328]; UBE3A (BioGRID) [PMID 26506232]; VCP (BioGRID) [PMID 35562734]; VIRMA (BioGRID) [PMID 29507755]; WTAP (IntAct/BioGRID) [PMID 29507755]; YEATS4 (IntAct/BioGRID) [PMID 26496610]; ZNF232 (HPRD) [PMID 15174051]; ZNF292 (HPRD) [PMID 15174051]; ZRANB1 (BioGRID) [PMID 35944360]; ZUP1 (BioGRID) [PMID 29563501].
KRT5 is in a complex with KRT14 (IntAct) [PMID 14681455, 22705788, 26181054].